Organism: Homo sapiens
Source: Enrichr library Rare Diseases AutoRIF Gene Lists
Set type: genes associated with a disease
Resource: https://amp.pharm.mssm.edu/geneshot/

Genes (71):
ABCD1, ACO2, ADA, AGA, ARC, BAD, BAX, BCAP31, BPI, C2, C3, C5, C6, CBS, CCL22, CD4, CFD, CHAT, CNP, CPD, CRP, CTNS, DNMT3B, F3, F7,
FOS, FTL, G6PD, GARS1, GART, GGCX, GLA, HBM, HEXA, HMOX1, HPRT1, HTR1A, IL10, ITCH, KY, LMX1B, MCC, MGP, MPG, MPI, MSC, MTHFD1, MTHFR, MTM1, MTRR,
NODAL, NOS3, PHOX2B, PIP, POMC, RET, RHO, SAG, SCO2, SLN, STAR, STS, SURF1, TERT, TG, TNF, TST, TTN, UGT1A1, VDR, VIP

Gene list: Carbon baby syndrome
